Organism: Homo sapiens
Source: ChIP-Atlas target genes
Method: ChIP-seq peaks within 1 kb of the transcription start site, averaged over public experiments; at most 1,000 genes are listed

Genes ranked by mean peak score (20):
CHD4, MTRNR2L2, CBX8, LIN54, MTRNR2L8, RUMY3, CYP4F11, SUPT16H, SRGAP2B, RUMY4, SRGAP2C, RUMY2, RAE1, RGPD2, RGPD1, SRGAP2, RUMY1, ING4, ARF4, SPATC1L

Factor: ZNF410 (zinc finger protein 410)
